PEX2 (Homo sapiens): relations recorded in curated interaction databases

PEX2 interacts with APP (BioGRID) [PMID 21832049]; BRD2 (BioGRID) [PMID 36736316]; CDK11A (BioGRID) [PMID 36736316]; CDK11B (BioGRID) [PMID 36736316]; DNAJC6 (BioGRID) [PMID 28675297]; ERG28 (IntAct/BioGRID/HPRD) [PMID 16169070]; LYN (BioGRID) [PMID 36736316]; PDE2A (BioGRID) [PMID 33087821]; PEX10 (BioGRID/HPRD) [PMID 10837480]; PEX12 (BioGRID) [PMID 33961781]; PEX14 (IntAct/BioGRID) [PMID 21525035]; PEX19 (IntAct/BioGRID) [PMID 20531392, 33961781]; PEX5 (BioGRID) [PMID 22002062, 30378028]; PTPN6 (BioGRID) [PMID 28675297]; SRC (BioGRID) [PMID 36736316]; TEC (BioGRID) [PMID 36736316]; TLE1 (IntAct/BioGRID/HPRD) [PMID 16169070]; UBE2A (IntAct) [PMID 19410543]; UBE2B (IntAct) [PMID 19410543]; USP2-AS1 (BioGRID) [PMID 36359803]; YES1 (BioGRID) [PMID 36736316].
PEX2 is in a complex with PEX10 (IntAct) [PMID 14681455, 24662292]; PEX12 (IntAct) [PMID 14681455, 24662292].